Organism: Bos taurus
Source: Gene Ontology annotations
Aspect: biological process
Evidence codes: IBA biological aspect of ancestor; IEA electronic annotation; ISS sequence or structural similarity; NAS non-traceable author statement

Genes annotated directly (6):
- CDX4 (caudal type homeobox 4): involved in, IBA
- NIPBL (NIPBL cohesin loading factor): involved in, IBA
- CHD8 (chromodomain helicase DNA binding protein 8): involved in, IBA; IEA
- KIT (KIT proto-oncogene, receptor tyrosine kinase): involved in, ISS
- CDX2 (caudal type homeobox 2): involved in, IBA
- GRP (gastrin releasing peptide): involved in, NAS PMID:12658628

Genes annotated directly: involved in, IEA (5):
NKX2-6, COBL, FOXF1, PKD1, CLMP

Further genes annotated to more specific terms (27):
- AGR2 (anterior gradient 2, protein disulphide isomerase family member)
- ARX (aristaless related homeobox)
- CBFA2T2 (CBFA2/RUNX1 partner transcriptional co-repressor 2)
- CCDC40 (coiled-coil domain 40 molecular ruler complex subunit)
- CHRD (chordin)
- CXCL8 (C-X-C motif chemokine ligand 8)
- DACT1 (dishevelled binding antagonist of beta catenin 1)
- DNAAF1 (dynein axonemal assembly factor 1)
- EDNRB (endothelin receptor type B)
- FOXE1 (forkhead box E1)
- ID2 (inhibitor of DNA binding 2)
- IL6ST (interleukin 6 cytokine family signal transducer)
- KCNQ1 (potassium voltage-gated channel subfamily Q member 1)
- NPHP3 (nephrocystin 3)
- PERCC1 (proline and glutamate rich with coiled coil 1)
- PKDCC (protein kinase domain containing, cytoplasmic)
- PTK6 (protein tyrosine kinase 6)
- SALL1 (spalt like transcription factor 1)
- SFRP5 (secreted frizzled related protein 5)
- SIX2 (SIX homeobox 2)
- SMO (smoothened, frizzled class receptor)
- SOX17 (SRY-box transcription factor 17)
- SRC (SRC proto-oncogene, non-receptor tyrosine kinase)
- STRA6 (signaling receptor and transporter of retinol STRA6)
- TCF21 (transcription factor 21)
- TGFB2 (transforming growth factor beta 2)
- YAP1 (Yes1 associated transcriptional regulator)

GO term: digestive tract development
The process whose specific outcome is the progression of the digestive tract over time, from its formation to the mature structure. The digestive tract is the anatomical structure through which food passes and is processed.
Identifier: GO:0048565
Parent terms: is a tube development; is a animal gross anatomical part developmental process; part of digestive system development
Child terms with annotated genes: ectodermal digestive tract development (1); midgut development (2); enteric smooth muscle cell differentiation (1); digestive tract morphogenesis (11); embryonic digestive tract development (10); pharynx development (3); intestinal epithelial cell differentiation (7); hindgut development (1); stomach development (2); determination of digestive tract left/right asymmetry (3)
